GO term: iron ion binding
Species: Danio rerio
Database: Gene Ontology annotations
Description: Binding to an iron (Fe) ion.
Identifier: GO:0005506
Synonyms: iron binding
Parent terms: is a transition metal ion binding
Child terms with annotated genes: ferrous iron binding (10); ferric iron binding (3)
Aspect: molecular function
Evidence codes: IBA biological aspect of ancestor; IEA electronic annotation; ISS sequence or structural similarity

Genes annotated directly (3):
- isca2 (iron-sulfur cluster assembly 2): enables, IBA
- scd (stearoyl-CoA desaturase (delta-9-desaturase)): enables, IBA
- scdb (stearoyl-CoA desaturase b): enables, IBA

Genes annotated directly: enables, IEA (105):
- alox5a (arachidonate 5-lipoxygenase a)
- cyp21a2 (cytochrome P450 family 21 subfamily A member 2)
- ppef2a (protein phosphatase with EF-hand domain 2a)
- nfu1 (NFU1 iron-sulfur cluster scaffold homolog (S. cerevisiae))
- zgc:136333 (zgc:136333)
- cyp7a1b (cytochrome P450, family 7, subfamily A, polypeptide 1b)
- p4htmb (prolyl 4-hydroxylase, transmembrane b)
- ogfod1 (2-oxoglutarate and iron-dependent oxygenase domain containing 1)
- cdo1 (cysteine dioxygenase, type I)
- alox5b.1 (arachidonate 5-lipoxygenase b, tandem duplicate 1)
- cyp7b1 (cytochrome P450 family 7 subfamily B member 1)
- cygb2 (cytoglobin 2)
- msmo1 (methylsterol monooxygenase 1)
- cyp2k20 (cytochrome P450, family 2, subfamily k, polypeptide 20)
- cyp2x10.2 (cytochrome P450, family 2, subfamily X, polypeptide 10.2)
- egln3 (egl-9 family hypoxia inducible factor 3)
- cyp20a1 (cytochrome P450 family 20 subfamily A member 1)
- cyp2aa12 (cytochrome P450, family 2, subfamily AA, polypeptide 12)
- riox2 (ribosomal oxygenase 2)
- haao (3-hydroxyanthranilate 3,4-dioxygenase)
- cyp2k21 (cytochrome P450, family 2, subfamily k, polypeptide 21)
- fa2h (fatty acid 2-hydroxylase)
- cyp4t8 (cytochrome P450, family 4, subfamily T, polypeptide 8)
- xdh (xanthine dehydrogenase)
- cyp1c2 (cytochrome P450, family 1, subfamily C, polypeptide 2)
- cyp2k19 (cytochrome P450, family 2, subfamily k, polypeptide 19)
- cyp2aa8 (cytochrome P450, family 2, subfamily AA, polypeptide 8)
- cyp2k6 (cytochrome P450, family 2, subfamily K, polypeptide 6)
- bbox1 (gamma-butyrobetaine hydroxylase 1)
- egln1a (egl-9 family hypoxia inducible factor 1a)
- cyp27a2 (cytochrome P450 family 27 subfamily A member 2)
- p4ha2 (procollagen-proline, 2-oxoglutarate 4-dioxygenase (proline 4-hydroxylase), alpha polypeptide 2)
- p4ha1b (prolyl 4-hydroxylase, alpha polypeptide I b)
- alkbh2 (alkB homolog 2, alpha-ketoglutarate dependent dioxygenase)
- cyp27a3 (cytochrome P450 family 27 subfamily A member 3)
- cyp26b1 (cytochrome P450 family 26 subfamily B member 1)
- cyp27a1.1 (cytochrome P450, family 27, subfamily A, polypeptide 1.1)
- cyp11a1.2 (cytochrome P450 family 11 subfamily A member 1, tandem duplicate 2)
- ptgis (prostaglandin I2 (prostacyclin) synthase)
- cyp2r1 (cytochrome P450 family 2 subfamily R member 1)
- cyp7a1 (cytochrome P450 family 7 subfamily A member 1)
- cyp2aa6 (cytochrome P450, family 2, subfamily AA, polypeptide 6)
- cyp27c1 (cytochrome P450 family 27 subfamily C member 1)
- cyp2k22 (cytochrome P450, family 2, subfamily K, polypeptide 22)
- cyp2u1 (cytochrome P450 family 2 subfamily U member 1)
- iscua (iron-sulfur cluster assembly enzyme a)
- cyp2j20 (cytochrome P450, family 2, subfamily J, polypeptide 20)
- tph2 (tryptophan hydroxylase 2 (tryptophan 5-monooxygenase))
- cyp3c2 (cytochrome P450, family 3, subfamily c, polypeptide 2)
- cyp3a65 (cytochrome P450, family 3, subfamily A, polypeptide 65)
- ppef2b (protein phosphatase with EF-hand domain 2b)
- alkbh3 (alkB homolog 3, alpha-ketoglutarate dependent dioxygenase)
- p3h1 (prolyl 3-hydroxylase 1)
- cyp26a1 (cytochrome P450 family 26 subfamily A member 1)
- cyp11c1 (cytochrome P450, family 11, subfamily C, polypeptide 1)
- cyp19a1b (cytochrome P450 family 19 subfamily A member 1b)
- adi1 (acireductone dioxygenase 1)
- zgc:152670 (zgc:152670)
- p3h3 (prolyl 3-hydroxylase 3)
- cyp2ae1 (cytochrome P450, family 2, subfamily AE, polypeptide 1)
- hbaa2 (hemoglobin, alpha adult 2)
- cyp39a1 (cytochrome P450 family 39 subfamily A member 1)
- cyp46a1.2 (cytochrome P450 family 46 subfamily A member 1, tandem duplicate 2)
- cyp17a1 (cytochrome P450 family 17 subfamily A member 1)
- cyp27a1.4 (cytochrome P450, family 27, subfamily A, polypeptide 1, gene 4)
- plod1a (procollagen-lysine, 2-oxoglutarate 5-dioxygenase 1a)
- zgc:152891 (zgc:152891)
- ppef1 (protein phosphatase, EF-hand calcium binding domain 1)
- egln2 (egl-9 family hypoxia inducible factor 2)
- si:dkey-10o6.2 (si:dkey-10o6.2)
- ogfod3 (2-oxoglutarate and iron dependent oxygenase domain containing 3)
- zgc:101048 (zgc:101048)
- cyp2aa4 (cytochrome P450, family 2, subfamily AA, polypeptide 4)
- cyp51a1 (cytochrome P450 family 51 subfamily A member 1)
- ch25hl1.1 (cholesterol 25-hydroxylase like 1, tandem duplicate 1)
- cygb1 (cytoglobin 1)
- cyb561 (cytochrome b561)
- cyp2x7 (cytochrome P450, family 2, subfamily X, polypeptide 7)
- miox (myo-inositol oxygenase)
- tbxas1 (thromboxane A synthase 1 (platelet))
- cyp46a1.3 (cytochrome P450 family 46 subfamily A member 1, tandem duplicate 3)
- cyb561a3b (cytochrome b561 family, member A3b)
- cyp8b1.3 (cytochrome P450 family 8 subfamily B member 1, tandem duplicate 3)
- iscub (iron-sulfur cluster assembly enzyme b)
- p3h2 (prolyl 3-hydroxylase 2)
- ogfod2 (2-oxoglutarate and iron-dependent oxygenase domain containing 2)
- cyp19a1a (cytochrome P450 family 19 subfamily A member 1a)
- ch25h (cholesterol 25-hydroxylase)
- ch25hl1.2 (cholesterol 25-hydroxylase like 1, tandem duplicate 2)
- zgc:110319 (zgc:110319)
- si:dkey-17e16.9 (si:dkey-17e16.9)
- egln1b (egl-9 family hypoxia inducible factor 1b)
- cyp2k16 (cytochrome P450, family 2, subfamily K, polypeptide16)
- p4ha3 (prolyl 4-hydroxylase, alpha polypeptide III)
- cyp2aa11 (cytochrome P450, family 2, subfamily AA, polypeptide 11)
- alkbh8 (alkB homolog 8, tRNA methyltransferase)
- p4ha1a (prolyl 4-hydroxylase, alpha polypeptide I a)
- cyp2k18 (cytochrome P450, family 2, subfamily K, polypeptide 18)
- cyp3c3 (cytochrome P450, family 3, subfamily c, polypeptide 3)
- tmlhe (trimethyllysine hydroxylase, epsilon)
- cyp2aa7 (cytochrome P450, family 2, subfamily AA, polypeptide 7)
- alox5b.2 (arachidonate 5-lipoxygenase b, tandem duplicate 2)
- cyp27a1.2 (cytochrome P450, family 27, subfamily A, polypeptide 1, gene 2)
- cyp46a1.5 (cytochrome P450, family 46, subfamily A, polypeptide 1, tandem duplicate 5)
- th2 (tyrosine hydroxylase 2)

Genes annotated directly: enables, ISS (6):
dohh, fbxl5, agmo, riox1, tyw5, phf2

Further genes annotated to more specific terms (5):
- bco1 (beta-carotene oxygenase 1)
- fthl30 (ferritin, heavy polypeptide-like 30)
- fxn (frataxin)
- guca1ab.1 (guanylate cyclase activator 1Ab.1)
- hif1an (hypoxia inducible factor 1 subunit alpha inhibitor)
